GO term: geranylgeranyl diphosphate synthase activity
Species: Candidozyma auris
Database: Gene Ontology annotations
Description: Catalysis of the reaction: (2E,6E)-farnesyl diphosphate + isopentenyl diphosphate = (2E,6E,10E)-geranylgeranyl diphosphate + diphosphate.
Identifier: GO:0004311
Synonyms: farnesyltranstransferase activity; geranylgeranyl pyrophosphate synthase activity; geranylgeranyl pyrophosphate synthetase activity; geranylgeranyl-diphosphate synthase activity; geranylgeranyl-PP synthetase activity
Parent terms: is a prenyl diphosphate synthase activity
Aspect: molecular function
Evidence codes: IEA electronic annotation

Genes annotated directly (2):
- B9J08_003125: contributes to, IEA
- B9J08_004587: enables, IEA
